chondrocyte development
Xenopus tropicalis, Gene Ontology annotations

The process whose specific outcome is the progression of a chondrocyte over time, from its commitment to its mature state. Chondrocyte development does not include the steps involved in committing a chondroblast to a chondrocyte fate.

Identifier: GO:0002063
Parent terms: is a cell development; part of chondrocyte differentiation
Child terms with annotated genes: chondrocyte hypertrophy (2); chondrocyte development involved in endochondral bone morphogenesis (3)
Aspect: biological process
Evidence codes: IEA electronic annotation; ISS sequence or structural similarity

Genes annotated directly (3):
- sulf2 (sulfatase 2): acts upstream of or within, IEA
- bmpr1b (bone morphogenetic protein receptor type 1B): acts upstream of or within, ISS
- sulf1 (sulfatase 1): acts upstream of or within, IEA

Further genes annotated to more specific terms (3):
- ctdspl2 (CTD small phosphatase like 2)
- tsku (tsukushi, small leucine rich proteoglycan)
- sox9 (SRY-box 9)
